Gene list: tail bend angle variant WBPhenotype:0002288
Species: Caenorhabditis elegans
Database: WormEnrichr library Phenotypes WormBase 2018
Set type: genes associated with a phenotype

Genes (154):
egl-47 nlp-14 unc-63 unc-76 unc-34 snf-6 sem-4 egl-4 unc-68 flp-12 nlp-15 acr-9 unc-104 asic-2 egl-12 flr-1 unc-37 npr-1 dop-3 unc-38 unc-4 T14B1.1 gpa-12 acr-11 ins-4
egl-49 unc-116 unc-108 trp-4 egl-8 daf-3 egl-44 unc-8 unc-1 daf-7 ins-3 unc-127 egl-11 unc-9 nlp-20 tdc-1 unc-26 dop-4 egl-1 egl-50 egl-36 ins-30 egl-28 egl-13 trpl-2
gpb-2 flp-17 unc-32 sma-2 vab-7 jnk-1 21ur-11728 acc-4 unc-89 sup-9 gpa-3 egl-30 unc-101 unc-44 unc-118 nlp-3 ins-2 21ur-14233 unc-42 gpa-6 rab-3 nlp-12 gpc-1 unc-2 C15C8.6
acr-7 sng-1 mod-5 ocr-4 unc-14 tph-1 gon-2 gpa-7 egl-46 osm-9 snf-5 unc-55 delm-1 gpa-16 npr-3 unc-115 flp-18 ins-28 egl-15 egl-40 gpa-11 unc-77 trpa-1 C27H5.9 npr-12
acr-6 C27H5.10 unc-16 nlp-8 ser-2 snf-11 cat-4 egl-19 del-7 egl-7 T10A3.5 unc-60 egl-20 unc-79 acd-5 C15C8.8 flp-20 unc-103 npr-8 mec-10 unc-75 C02D4.9 gpa-4 trp-2 unc-7
egl-21 unc-30 nlp-1 npr-10 trpl-5 nhr-95 gpa-13 trpa-2 unc-10 ins-22 unc-69 cat-2 snf-9 dop-1 syg-2 egl-31 npr-9 unc-86 ZK1290.18 pdl-1 unc-3 asp-9 nca-2 lev-1 T10A3.2
ins-15 egl-9 goa-1 egl-6
